CD80
Homo sapiens, Harmonizome dataset Pathway Commons Protein-Protein Interactions

CD80 molecule. The protein encoded by this gene is a membrane receptor that is activated by the binding of CD28 or CTLA-4. The activated protein induces T-cell proliferation and cytokine production. This protein can act as a receptor for adenovirus subgroup B and may play a role in lupus neuropathy. [provided by RefSeq, Aug 2011] (NCBI Entrez Gene Database, 941)

Link: http://www.ncbi.nlm.nih.gov/gene/941
Set type: interacting protein
Association: protein-protein associations from low-throughput or high-throughput protein-protein interaction data
Measurement: association by data aggregation

Genes (173):
FGFR1, HLA-A, CD3E, GNG13, PIK3CG, FGF3, FGF2, PRKCQ, CYFIP2, GRAP2, FGFR4, TAF1, HLA-DRA, SH2D2A, ERBB2, PIK3R3, GNG4, IGHG3, KDR, BCR, AKT1, EGF, FGFR2, FGF17, GNB1,
BTK, STK39, CD274, GNG12, IGLC6, GNB2, FGF20, SRC, VEGFA, TRAT1, CD28, GNG10, ITK, PDGFRA, EREG, TRIM24, GNG7, LRRFIP1, PIK3CD, CTLA4, MYO18A, IRS1, WASF3, AXL, GNB5,
VAV3, PIK3CA, VAV2, GNB3, IGKC, CDC37, CUX1, PLCG2, NRG1, FCGR3A, RAC1, FGF9, CD86, GNG5, TREM2, ERBB3, WASF2, FGF6, BRK1, YES1, PIK3AP1, IGLC3, CD19, PIK3R2, PLCG1,
LYN, AKT3, LCP2, SHC1, CDC42, LAT, FGF23, CD4, NRG2, KIT, FGF1, SOS1, GAB1, PIP5K1B, CD8A, FRS2, PIK3CB, IGKV4-1, FGF5, GNG3, FGF7, KLRK1, PDPK1, CD8B, GNG8,
TXK, FGFR3, HBEGF, IGLC1, ABI1, ZAP70, PIK3R1, NRG4, KLRD1, B2M, PDGFB, ABI2, PIP5K1C, IGHG4, ZMYM2, EGFR, CD3D, KLB, ERBB4, AKT2, IGHG2, PDGFRB, FGF22, CNTRL, PIK3C3,
SYK, PTPN11, FGF4, TEC, PIK3R5, HLA-DRB1, FGF16, IGKV1-5, TYROBP, KITLG, CD247, BTC, IGLC2, IRS2, HLA-E, GNGT1, GRB2, KLRC2, HSP90AA1, NCKAP1, GAB2, FGF10, VAV1, IGHG1, KL,
PDGFA, RHOA, CD3G, LCK, FCGR1A, BAIAP2, FGF18, FGF8, NRG3, GNGT2, CEP43, CPSF6, PIP5K1A, GNG11, GNG2, FCGR2A, FGF19, PIK3R6, NGFR, GNB4, WASF1, FGFR1OP2, LAT2
